Organism: Homo sapiens
Source: Probes & Drugs

Targets (16):
- GABRA5 (gamma-aminobutyric acid type A receptor subunit alpha5): biochemical pActivity 5.36
- GABRA2 (gamma-aminobutyric acid type A receptor subunit alpha2): biochemical pActivity 5.36
- GABRD (gamma-aminobutyric acid type A receptor subunit delta): biochemical pActivity 5.36
- GABRB1 (gamma-aminobutyric acid type A receptor subunit beta1): biochemical pActivity 5.36
- GABRE (gamma-aminobutyric acid type A receptor subunit epsilon): biochemical pActivity 5.36
- GABRB2 (gamma-aminobutyric acid type A receptor subunit beta2): biochemical pActivity 5.36
- GABRA6 (gamma-aminobutyric acid type A receptor subunit alpha6): biochemical pActivity 5.36
- GABRG1 (gamma-aminobutyric acid type A receptor subunit gamma1): biochemical pActivity 5.36
- GABRA4 (gamma-aminobutyric acid type A receptor subunit alpha4): biochemical pActivity 5.36
- GABRG2 (gamma-aminobutyric acid type A receptor subunit gamma2): biochemical pActivity 5.36
- GABRG3 (gamma-aminobutyric acid type A receptor subunit gamma3): biochemical pActivity 5.36
- GABRA1 (gamma-aminobutyric acid type A receptor subunit alpha1): biochemical pActivity 5.36
- GABRA3 (gamma-aminobutyric acid type A receptor subunit alpha3): biochemical pActivity 5.36
- GABRB3 (gamma-aminobutyric acid type A receptor subunit beta3): biochemical pActivity 5.36
- GABRQ (gamma-aminobutyric acid type A receptor subunit theta): biochemical pActivity 5.36
- GABRP (gamma-aminobutyric acid type A receptor subunit pi): biochemical pActivity 5.36

Compound: PD182974
